Cafe-au-Lait Spots
Homo sapiens, Rat Genome Database disease ontology annotations

Light brown pigmented macules associated with NEUROFIBROMATOSIS and Albright's syndrome (see FIBROUS DYSPLASIA, POLYOSTOTIC).

Identifier: DOID:9002453
Synonyms: Cafe-au-Lait Spot
Parent terms: is a pigmentation disease; is a Skin Manifestations
Child terms with annotated genes: Watson syndrome (1); Legius syndrome (1); Cafe au lait Spots, Multiple (62)
Evidence codes: EXP inferred from experiment; IAGP association of genotype and phenotype

Genes annotated directly (79):
- SETD5 (SET domain containing 5): IAGP from ClinVar PMID:25741868
- WDR19 (WD repeat domain 19): IAGP from ClinVar PMID:23683095
- MYCBP2 (MYC binding protein 2): IAGP from ClinVar PMID:25741868
- HIBCH (3-hydroxyisobutyryl-CoA hydrolase): IAGP from ClinVar; IAGP from ClinVar PMID:17160907
- HIVEP2 (HIVEP zinc finger 2): IAGP from ClinVar PMID:28492532
- HSD17B10 (hydroxysteroid 17-beta dehydrogenase 10): IAGP from ClinVar PMID:15342248
- RBBP5 (RB binding protein 5, histone lysine methyltransferase complex subunit): IAGP from ClinVar PMID:25741868
- RTN4IP1 (reticulon 4 interacting protein 1): IAGP from ClinVar PMID:28492532
- SLC22A5 (solute carrier family 22 member 5): IAGP from ClinVar PMID:11001791; IAGP from ClinVar PMID:23430869
- OPHN1 (oligophrenin 1): IAGP from ClinVar PMID:25741868
- ANKRD11 (ankyrin repeat domain 11): IAGP from ClinVar PMID:25413698
- VARS1 (valyl-tRNA synthetase 1): IAGP from ClinVar PMID:25741868
- GNAS (GNAS complex locus): EXP from CTD PMID:1594625
- NLGN4X (neuroligin 4 X-linked): IAGP from ClinVar PMID:18189281
- WBP11 (WW domain binding protein 11): IAGP from ClinVar PMID:25741868
- PTPN11 (protein tyrosine phosphatase non-receptor type 11): IAGP from ClinVar PMID:11992261; IAGP from ClinVar PMID:15520399; IAGP from ClinVar PMID:25741868
- CAV1 (caveolin 1): IAGP from ClinVar PMID:25741868
- CAMK2D (calcium/calmodulin dependent protein kinase II delta): IAGP from ClinVar PMID:25741868
- WAC (WW domain containing adaptor with coiled-coil): IAGP from ClinVar PMID:25741868
- GDI1 (GDP dissociation inhibitor 1): IAGP from ClinVar PMID:25741868
- ATM (ATM serine/threonine kinase): IAGP from ClinVar PMID:23807571
- CYP11B1 (cytochrome P450 family 11 subfamily B member 1): IAGP from ClinVar PMID:25741868
- SPRED1 (sprouty related EVH1 domain containing 1): EXP from CTD PMID:17704776
- NSD2 (nuclear receptor binding SET domain protein 2): IAGP from ClinVar PMID:25741868
- COL1A1 (collagen type I alpha 1 chain): IAGP from ClinVar PMID:21488280
- COL11A1 (collagen type XI alpha 1 chain): IAGP from ClinVar PMID:25741868
- PTEN (phosphatase and tensin homolog): IAGP from ClinVar PMID:17526800; IAGP from ClinVar PMID:17873119
- EPHB4 (EPH receptor B4): IAGP from ClinVar PMID:30578106
- SLC2A1 (solute carrier family 2 member 1): IAGP from ClinVar PMID:21555602
- KIT (KIT proto-oncogene, receptor tyrosine kinase): IAGP from ClinVar PMID:25741868
- CLTC (clathrin heavy chain): IAGP from ClinVar PMID:28135719
- PAK3 (p21 (RAC1) activated kinase 3): IAGP from ClinVar PMID:25741868
- SLC6A1 (solute carrier family 6 member 1): IAGP from ClinVar; IAGP from ClinVar PMID:25741868
- KRAS (KRas proto-oncogene, GTPase): IAGP from ClinVar PMID:17056636
- IQSEC2 (IQ motif and Sec7 domain ArfGEF 2): IAGP from ClinVar PMID:21686261
- POLR3A (RNA polymerase III subunit A): IAGP from ClinVar PMID:25741868
- ASXL1 (ASXL transcriptional regulator 1): IAGP from ClinVar PMID:20880116
- FBXO11 (F-box protein 11): IAGP from ClinVar PMID:25741868
- BMPR2 (bone morphogenetic protein receptor type 2): IAGP from ClinVar PMID:18321866
- MVK (mevalonate kinase): IAGP from ClinVar PMID:10369261
- ERCC6 (ERCC excision repair 6, chromatin remodeling factor): IAGP from ClinVar PMID:18628313
- CHD3 (chromodomain helicase DNA binding protein 3): IAGP from ClinVar PMID:25741868
- NF1 (neurofibromin 1): IAGP from ClinVar PMID:10336779; IAGP from ClinVar PMID:10677298; IAGP from ClinVar PMID:10678181; 7 more
- RAD51 (RAD51 recombinase): IAGP from ClinVar PMID:25741868
- BRAF (B-Raf proto-oncogene, serine/threonine kinase): IAGP from ClinVar PMID:16439621
- DMD (dystrophin): IAGP from ClinVar PMID:16770791
- LMNA (lamin A/C): IAGP from ClinVar PMID:25741868
- GRIN2B (glutamate ionotropic receptor NMDA type subunit 2B): IAGP from ClinVar PMID:25741868
- SLC25A46 (solute carrier family 25 member 46): IAGP from ClinVar PMID:25741868
- NAA15 (N-alpha-acetyltransferase 15, NatA auxiliary subunit): IAGP from ClinVar PMID:25741868; IAGP from ClinVar PMID:28492532
- TBL1XR1 (TBL1X/Y related 1): IAGP from ClinVar PMID:26769062
- PRPS1 (phosphoribosyl pyrophosphate synthetase 1): IAGP from ClinVar PMID:1664177
- PHIP (PHIP subunit of CUL4-Ring ligase complex): IAGP from ClinVar PMID:25741868
- CACNA1E (calcium voltage-gated channel subunit alpha1 E): IAGP from ClinVar; IAGP from ClinVar PMID:25741868; IAGP from ClinVar PMID:30343943
- ATN1 (atrophin 1): IAGP from ClinVar PMID:30827498
- KIF1A (kinesin family member 1A): IAGP from ClinVar PMID:26354034
- SHANK2 (SH3 and multiple ankyrin repeat domains 2): IAGP from ClinVar PMID:20473310
- ATP1A3 (ATPase Na+/K+ transporting subunit alpha 3): IAGP from ClinVar PMID:22924536
- ACTL6A (actin like 6A): IAGP from ClinVar PMID:25741868
- PSMB9 (proteasome 20S subunit beta 9): IAGP from ClinVar PMID:25741868
- PMS2 (PMS1 homolog 2, mismatch repair system component): EXP from CTD PMID:15077197
- ASH1L (ASH1 like histone lysine methyltransferase): IAGP from ClinVar PMID:25741868
- LZTR1 (leucine zipper like post translational regulator 1): IAGP from ClinVar PMID:25741868
- SCN2A (sodium voltage-gated channel alpha subunit 2): IAGP from ClinVar PMID:25741868
- KCTD7 (potassium channel tetramerization domain containing 7): IAGP from ClinVar PMID:25741868
- ACVRL1 (activin A receptor like type 1): IAGP from ClinVar PMID:10767348
- CACNA1A (calcium voltage-gated channel subunit alpha1 A): IAGP from ClinVar PMID:28492532
- ALMS1 (ALMS1 centrosome and basal body associated protein): IAGP from ClinVar PMID:17594715
- SOX5 (SRY-box transcription factor 5): IAGP from ClinVar PMID:25741868
- EED (embryonic ectoderm development): IAGP from ClinVar PMID:25741868
- KANSL1 (KAT8 regulatory NSL complex subunit 1): IAGP from ClinVar PMID:22544363
- DEPDC5 (DEP domain containing 5, GATOR1 subcomplex subunit): IAGP from ClinVar PMID:23542697
- NF2 (NF2, moesin-ezrin-radixin like (MERLIN) tumor suppressor): IAGP from ClinVar PMID:12566519
- RNU6ATAC (RNA, U6atac small nuclear): IAGP from ClinVar PMID:25741868
- GABRG2 (gamma-aminobutyric acid type A receptor subunit gamma2): IAGP from ClinVar PMID:25741868
- EDARADD (EDAR associated via death domain): IAGP from ClinVar PMID:25741868
- KMT2C (lysine methyltransferase 2C): IAGP from ClinVar PMID:25741868
- KAT6A (lysine acetyltransferase 6A): IAGP from ClinVar PMID:25741868
- UBA2 (ubiquitin like modifier activating enzyme 2): IAGP from ClinVar PMID:25741868

Genes annotated directly: IAGP from ClinVar (18):
SMARCB1, PHF21A, GATAD2B, FMR1, FANCA, PURA, LINS1, METTL23, CHD4, EEF2, KMT2D, POU3F2, NUF2, HERC2, TLK2, KMT2E, ARID1B, ASXL3

Further genes annotated to more specific terms (53):
BICD2 GFER CHD2 MYLK CLCN7 HSPB1 STK11 COL5A1 OPA3 FBN2 ACTA2 SCAF1 ALDH18A1 GPR143 FRAS1 HNRNPU RAF1 ACADS SCN4A YARS2 MT-TT TRPS1 MT-CO1 MT-ATP6 QRICH1
VPS13B MPO KRT9 CHD8 GJB2 WASF1 MYH6 NLRP3 RINT1 ADAMTS2 MAP2K2 CHRNB2 FLCN PTCH1 ARID2 RYR1 DNMT3A SCN8A COL12A1 MITF MAN1B1 IGF1R TSC1 SMS SASH3
COL9A1 FLNA CHD5
